FOXN4 (forkhead box N4)
Homo sapiens, ChEA3 tissue library, lung

Content: genes co-expressed with the factor in samples of this tissue

Co-expressed genes (300):
ACTL6B, CHRNB2, SHISA7, KIF1A, PPM1E, NGB, VWA5B2, MYCN, CHRM4, XKR7, CRMP1, RIMBP2, HCN3, SOWAHA, INSM1, DAZ2, RAB39A, CDK5R2, TMEM179, SCRT1, CCDC92B, BRSK2, CACNA1B, SCGB1D2, SEPTIN3,
DPYSL5, HES6, CUX2, MAPK8IP2, SRL, MYB, ATP2B3, PEX5L, DDX1, NMNAT2, ADAM22, DRD2, TMEM121B, RSPO4, DPYSL3, SYP, KIF5C, CELF3, HOXC4, CELSR3, KCNC1, CLSTN2, HPCA, NKAIN1, TP73,
POU2F3, KLHL14, ADCY1, SLIT1, KIF5A, DAZ4, REC8, BSN, GDAP1L1, HOXA10, RIMS3, KCNH3, CAMK2N2, ARHGAP33, STMN3, ADGRL1, DAZ1, HMX3, RNF182, GRIA2, LRRC14B, ATP1A3, IL17RB, PDZD4, VENTXP5,
KCNH8, ANKRD13B, DLGAP3, CRHR2, SKOR1, KCNH2, UBE2QL1, BEX1, SYT6, TFDP1, SYN1, AVIL, SH3GL2, HOXD10, NBAS, NRXN2, RP11-844P9.2, SEMA6C, NEB, TMPRSS3, SCG3, HMX2, DCX, UNC13A, SCAMP5,
DSCAML1, NCAM1, NXPH4, BECN2, PCDH8, INA, KCNA1, HEPACAM2, BRSK1, PSD2, WASF1, PSIP1, GPRIN1, LHFPL4, CBFA2T2, NRTN, RP4-604G5.3, IGSF9, GDI1, STXBP5L, CAMKV, ELAVL2, SELENOV, GAL3ST3, CARMIL3,
CKB, MAP7D2, FEV, SV2B, UBE2SP2, GPR12, ESPN, CNTFR, LINGO1, ELAVL4, GLB1L2, SPANXN2, MNX1, TLX1, ASCL2, TMEM178B, POU2AF2, HOXD3, DNAJC6, WNK2, KCNH4, B4GALNT4, MTCL3, MAZ, MAPK8IP1,
NEFH, RASD2, C2CD4C, TAGLN3, TTBK1, RP11-555K2.2, TMEM151B, RP11-834C11.12, HMGN2, OGDHL, GRIK5, PODXL2, NELL1, CERS6, RUNDC3A, PTPRT, DGKZ, TMEM229A, POU3F2, UNC79, ENO2, PIANP, TUB, CDH22, SCML2,
CCDC177, NMU, RHBDL3, TRIM9, ATF5, CHD5, SMG7, CKMT1B, FAM222A, MAPK4, MARCKSL1, CCDC188, FGF21, TMEM198, CNIH2, SRRM3, POLE, NCAPD3, MCM2, MAPT, FBLL1, MEX3A, AZGP1P1, FBXL16, SOHLH1,
SULT4A1, NEUROD4, SNAP25, PAQR4, APLP1, TMEM74, BMP7, RTN3, OR7E99P, AC138969.4, ST8SIA3, TCEAL5, BMX, TLCD3B, STMN1, DLL3, EN2, TUBB2B, PDX1, EFNA3, RCOR2, TUBGCP3, CELSR2, DDX11, INSM2,
CPLX1, MEST, HOXD11, CACNG5, MAP1B, SBK1, KCNMB2, PPFIA2, SLC17A6, ELOVL2, HOXD9, INPPL1, TUBA1A, ARHGAP32, FOXO6, CDK5R1, SNX18P8, ZBTB12, BTBD17, ADGRB2, HOXA9, IGSF21, FXYD6, CABP7, CCP110,
SMC1A, NASP, PIDD1, CBLN1, PRR36, ZIC2, SNAP91, KLHDC8A, LZTS1, AMER2, CHN2, USP41P, HRH3, CLVS2, FBXO41, IGSF9B, CBX2, PLEKHG5, PSD, MYEF2, AC018641.7, SV2A, RP11-640N20.6, ILF3, SP7,
TSHZ1, RIPPLY2, CKAP5, DDC, KCNQ4, GRM2, LIG1, CRACD, KCNB2, MAST1, RCBTB1, EZH2, NONO, GPC2, ASCL1, NPTXR, TRIM36, HNRNPA3, BCL7A, HOXD13, RIMS4, AKAIN1, MYT1, ONECUT2, TMEFF1
